Relations of Homo sapiens NPPB in MSigDB transcription factor motif sets, through Pathway Commons

NPPB has its expression controlled by FOXL1; GATA4; GFI1; JUN; REST.